# HOXB1 (homeobox B1)

Organism: Homo sapiens
Source: ChEA3 tissue library, colon
Content: genes co-expressed with the factor in samples of this tissue

Co-expressed genes (300):
NEUROG1, NEUROD4, IGDCC3, NCAN, SPSB4, CRABP1, INA, RHBDL3, RCOR2, SLIT1, DPYSL5, DBX2, PPP1R17, LRRN1, FAM181A, CRMP1, GDAP1L1, CAMKV, FNDC5, LAMP5, CHRNA4, OTP, IGFBPL1, GPC2, CCDC184,
NNAT, STMN2, GRIA2, P2RX3, DPYSL4, CNTN2, NHLH1, ADGRA1, DBX1, NSG2, APC2, SCRT2, SCRT1, CELF3, PHF21B, PRSS3P2, SEMA5B, TMEM151B, ELAVL3, PLPPR3, VANGL2, NKAIN1, GNG3, BTBD17, DCX,
MAP6, KIF5C, SOX3, STMN4, BSN, CACNG7, FGFBP3, POU3F4, CELSR2, PAX6, CTNND2, SYT2, PCBP4, TUBB2B, MSI1, SEPTIN3, HES5, TAGLN3, ST8SIA2, FABP7, KIF5A, DLL3, TMEM196, GDF3, PCDH8,
MAGEL2, NKAIN4, CRB2, DCC, TTYH1, IGLON5, SLC32A1, WNT7A, ACTL6B, KIF1A, NEUROG2, ATP1A3, TRAPPC13P1, MAGED4B, NCAM1, TUBA1A, APLP1, RFX4, RP11-216N14.5, ARK2C, SALL2, ENO2, ASTN1, IRX1, NPPB,
MAP2, SLC6A5, GAP43, CDH20, MEGF10, MEX3A, LRRC4B, SLITRK2, PTPRZ1, UNCX, CFC1, RGS8, ELAVL4, CNTFR, PIANP, SDK2, SYT4, MGAT5B, TMSB15A, C6orf118, DNER, SBK1, SLC17A6, EFNB3, SEZ6L2,
NACAD, DRD2, RAB6B, FBLL1, MYT1, POU3F3, BEX1, PDZD4, PAX7, HRH3, ZNF423, NES, FIMP1, SORCS3, ROBO3, PPFIA4, CRYGC, GPR50, SOX1, LHX5, FAM131B, PAX3, MLLT11, ARHGAP33, RGMA,
SLITRK1, RND2, AC104131.1, LBX1, HILPDA, VSTM2L, GPR173, ZIC4, ECEL1, SRRM4, KCNC1, PTF1A, HOXC10, POU3F2, GREB1, PRR36, WNT7B, TLCD3B, FAM219A, CERS1, PNMA8A, IRX3, BRSK1, NEFL, TAFA5,
MAGED4, SALL1, XKR7, SYT11, NHLH2, SCUBE2, CACNG4, SOX2, CRYGFP, GSX2, NUDT10, TMEM132B, RAB3C, SLC7A3, CRYGD, GAD2, CRYGEP, STOX2, LIN28B, EFS, SHISA7, KLHDC8A, CENPVL1, RP11-141O19.1, LINGO1,
MSANTD3-TMEFF1, RP3-403A15.5, FGF11, CCDC140, ASIC4, CFC1B, SLC1A2, DISP3, PRSS1, CDH4, ST8SIA3, NREP, ZIC3, CADM4, TKTL1, ARNT2, NEUROG3, RIMS3, MAPK8IP2, LLGL1, FEZ1, ZMYM3, TUBB3, LRRC55, RP11-344E13.1,
MEIS3, IGFBP2, CLDN18, CNIH2, CSPG5, WASF3, PLP1, ZIC1, SV2A, DLG4, ZBTB12, MAGED1, ADD2, PFKFB4, SLC6A8, BRSK2, KIF3C, ONECUT1, GPM6B, PNMA2, ZDHHC22, GAL3ST3, LCN15, MRPL9P1, GAREM2,
OBSL1, HS6ST1, TUBB4A, GDI1, EPHB1, HDAC6, INSM1, PTPRS, C14orf132, SNAP25, PCDHB2, B4GALNT4, KIF21B, POU4F1, GRM2, CELSR3, PAK5, VSTM2B, CDKN1C, NYAP1, CARMIL3, AFF2, TMEFF1, TTBK1, SRGAP3,
LL0XNC01-240C2.1, L1CAM, SALL4, PAK3, GRIA1, MAGED2, ATCAY, TFAP2B, ROBO2, NAP1L3, MTCL3, NLGN3, LHX3, CASKIN1, CRTAC1, IGF2BP1, KLHL1, PJA1, ADCYAP1R1, ALDOA, KRTAP21-1, FZD10, CCDC160, CTNNA2, OTX2
